chemical compound accumulation: increased (cadmium(2+))
Saccharomyces cerevisiae S288C, Saccharomyces Genome Database phenotype annotations

Parent terms: is a chemical compound accumulation: increased

Genes whose perturbation gives this phenotype (5):
- APE1 (metalloaminopeptidase APE1): null, classical genetics PMID:18716881
- BSD2 (Bsd2p): null, classical genetics PMID:9115231
- CCT7 (chaperonin-containing T-complex subunit CCT7): reduction of function, classical genetics, cadmium dichloride (1mM) PMID:34047865
- ECM38 (gamma-glutamyltransferase): null, classical genetics PMID:19345220
- VHS1 (putative serine/threonine protein kinase VHS1): overexpression, classical genetics, cadmium dichloride (50µM), increased accumulation of Cd2+, resulting in decreased Cd2+ tolerance PMID:39456809
